# NONHSAG036952

Organism: Homo sapiens
Source: miEAA, NPInter mature

microRNAs (23):
hsa-miR-3184-3p, hsa-miR-326, hsa-miR-130a-3p, hsa-miR-185-3p, hsa-miR-92a-1-5p, hsa-miR-211-3p, hsa-miR-18a-3p, hsa-miR-5590-3p, hsa-miR-154-3p, hsa-miR-18b-5p, hsa-miR-4735-5p, hsa-miR-92b-3p, hsa-miR-188-3p, hsa-miR-423-5p, hsa-miR-1251-5p, hsa-miR-142-3p, hsa-miR-454-3p, hsa-miR-330-3p, hsa-miR-367-3p, hsa-miR-204-3p, hsa-miR-186-3p, hsa-miR-363-5p, hsa-miR-25-3p
